Organism: Homo sapiens
Source: DSigDB
Evidence: text mining of abstracts

Genes named with it (4):
- SLC15A4 (solute carrier family 15 member 4): PMID 20660104, 24548120, 22950754, 22950754, 23442152
- SLC15A1 (solute carrier family 15 member 1): PMID 21647767, 20877133, 21904935, 21280612, 22369721, 22369721
- SLC15A2 (solute carrier family 15 member 2): PMID 22369721, 20571525, 23988852, 23988852, 24184752, 23371515
- APPBP2 (amyloid beta precursor protein binding protein 2): PMID 22452873, 20128809, 22853447, 22853447, 20880398, 20880398

Compound: Glycylsarcosine
